Organism: Homo sapiens
Source: DSigDB
Evidence: approved drug, ChEMBL activity

Targets (2):
- DRD1 (dopamine receptor D1): Potency 14125.4 nM
- EHMT2 (euchromatic histone lysine methyltransferase 2): Potency 18887.6 nM

Compound: MOLINDONE
